cellular response to insulin stimulus
Xenopus tropicalis, Gene Ontology annotations

Any process that results in a change in state or activity of a cell (in terms of movement, secretion, enzyme production, gene expression, etc.) as a result of an insulin stimulus. Insulin is a polypeptide hormone produced by the islets of Langerhans of the pancreas in mammals, and by the homologous organs of other organisms.

Identifier: GO:0032869
Parent terms: is a response to insulin; is a cellular response to peptide hormone stimulus
Child terms with annotated genes: insulin receptor signaling pathway (26); glucose import in response to insulin stimulus (1)
Aspect: biological process
Evidence codes: IBA biological aspect of ancestor; IEA electronic annotation; ISS sequence or structural similarity

Genes annotated directly (3):
- bglap (bone gamma-carboxyglutamate protein): acts upstream of or within, ISS
- slc39a14 (solute carrier family 39 (zinc transporter), member 14): acts upstream of or within, ISS
- trarg1 (trafficking regulator of GLUT4 (SLC2A4) 1): acts upstream of or within, ISS | involved in, IBA

Genes annotated directly: acts upstream of or within, IEA (4):
- LOC100498409
- pik3r1 (phosphoinositide-3-kinase regulatory subunit 1)
- syap1 (synapse associated protein 1)
- tbc1d4 (TBC1 domain family member 4)

Genes annotated directly: involved in, IBA (11):
dennd4c, insig1, insig2, lpin1, lpin2, lpin3, pck1, pck2, pklr, pkm, rps6kb1

Further genes annotated to more specific terms (24):
socs7, gsk3a, igf1r, grb2, pdk4, pik3r2, pdpk1, c2cd5, mtcl2, bcar3, gsk3b, grb10, pik3r3, irs4, insr, grb14, irs1, irs2, foxo1, stxbp4, appl1, insrr, cav2, foxc2
